Organism: Homo sapiens
Source: miEAA, NPInter mature

microRNAs (137):
- hsa-miR-100-5p
- hsa-miR-103a-2-5p
- hsa-miR-106a-3p
- hsa-miR-106b-3p
- hsa-miR-107
- hsa-miR-1238-3p
- hsa-miR-1245a
- hsa-miR-1249-3p
- hsa-miR-1251-5p
- hsa-miR-1256
- hsa-miR-1276
- hsa-miR-1284
- hsa-miR-129-5p
- hsa-miR-138-2-3p
- hsa-miR-141-3p
- hsa-miR-143-3p
- hsa-miR-146a-3p
- hsa-miR-146b-3p
- hsa-miR-148a-3p
- hsa-miR-148b-3p
- hsa-miR-149-3p
- hsa-miR-15a-3p
- hsa-miR-15b-3p
- hsa-miR-16-1-3p
- hsa-miR-188-3p
- hsa-miR-195-3p
- hsa-miR-19a-3p
- hsa-miR-19b-1-5p
- hsa-miR-200a-3p
- hsa-miR-204-3p
- hsa-miR-204-5p
- hsa-miR-2054
- hsa-miR-20b-3p
- hsa-miR-211-3p
- hsa-miR-211-5p
- hsa-miR-212-5p
- hsa-miR-216a-3p
- hsa-miR-217-5p
- hsa-miR-224-3p
- hsa-miR-24-2-5p
- hsa-miR-27a-3p
- hsa-miR-27b-3p
- hsa-miR-28-3p
- hsa-miR-298
- hsa-miR-299-3p
- hsa-miR-29b-1-5p
- hsa-miR-300
- hsa-miR-301a-3p
- hsa-miR-301b-3p
- hsa-miR-3064-3p
- hsa-miR-30a-3p
- hsa-miR-30b-3p
- hsa-miR-30c-1-3p
- hsa-miR-30d-3p
- hsa-miR-30e-3p
- hsa-miR-3121-3p
- hsa-miR-3140-3p
- hsa-miR-3167
- hsa-miR-3173-3p
- hsa-miR-32-3p
- hsa-miR-323b-3p
- hsa-miR-326
- hsa-miR-330-3p
- hsa-miR-331-3p
- hsa-miR-338-3p
- hsa-miR-340-5p
- hsa-miR-367-3p
- hsa-miR-370-3p
- hsa-miR-371a-3p
- hsa-miR-373-3p
- hsa-miR-376a-3p
- hsa-miR-376b-3p
- hsa-miR-377-3p
- hsa-miR-379-3p
- hsa-miR-381-3p
- hsa-miR-409-5p
- hsa-miR-424-3p
- hsa-miR-4275
- hsa-miR-4277
- hsa-miR-4287
- hsa-miR-4293
- hsa-miR-4311
- hsa-miR-4317
- hsa-miR-4325
- hsa-miR-450b-3p
- hsa-miR-454-3p
- hsa-miR-4644
- hsa-miR-490-3p
- hsa-miR-495-3p
- hsa-miR-497-3p
- hsa-miR-499a-3p
- hsa-miR-513a-3p
- hsa-miR-515-3p
- hsa-miR-517-5p
- hsa-miR-518a-3p
- hsa-miR-518c-3p
- hsa-miR-518f-3p
- hsa-miR-519d-3p
- hsa-miR-519e-3p
- hsa-miR-520g-3p
- hsa-miR-520h
- hsa-miR-526b-3p
- hsa-miR-527
- hsa-miR-539-5p
- hsa-miR-544a
- hsa-miR-545-3p
- hsa-miR-548d-3p
- hsa-miR-548l
- hsa-miR-548n
- hsa-miR-548o-3p
- hsa-miR-548x-3p
- hsa-miR-552-3p
- hsa-miR-556-3p
- hsa-miR-5688
- hsa-miR-580-3p
- hsa-miR-582-3p
- hsa-miR-590-3p
- hsa-miR-591
- hsa-miR-593-3p
- hsa-miR-603
- hsa-miR-616-3p
- hsa-miR-622
- hsa-miR-629-3p
- hsa-miR-6504-3p
- hsa-miR-651-5p
- hsa-miR-665
- hsa-miR-670-3p
- hsa-miR-6835-3p
- hsa-miR-6838-5p
- hsa-miR-6866-3p
- hsa-miR-6893-3p
- hsa-miR-7-2-3p
- hsa-miR-7153-5p
- hsa-miR-760
- hsa-miR-93-3p
- hsa-miR-934
- hsa-miR-942-5p

microRNA set: RAP2C
